Organism: Homo sapiens
Source: Enrichr library DisGeNET
Set type: genes associated with a disease
Resource: https://www.disgenet.org

Genes (14):
QRSL1, HOXA10, KLF9, RPL36A, CDKN1B, FKBP4, AKT1, PGR, FKBP5, CIB1, ERRFI1, CREB3L1, TGFB1I1, PR@

Gene set: Progesterone Resistance
